Transcription factor: ZNF155 (zinc finger protein 155)
Species: Homo sapiens
Database: ChEA3 tissue library, osteoblast
Content: genes co-expressed with the factor in samples of this tissue

Co-expressed genes (300):
SEC24B, SEC24D, UTP14C, GSPT2, ZDHHC5, EDEM3, ELMO2, ZMPSTE24, ACVR1, ZNF597, TMEM181, ARCN1, MTMR9, MAP4K5, AMMECR1L, ZNF41, PRKACB, UBQLN2, MTDH, CCDC47, ZBTB21, TFCP2, ANO6, NPTN, KLHL20,
CALU, CTTNBP2NL, RBAK, SSR1, TOR1B, MMGT1, ZFP69, MBLAC2, KDM1B, MFAP3, JRKL, MTMR2, SHOC2, VKORC1L1, INHBA, MTF1, SDAD1, FN1, RHBDD1, PRDM2, PRKAB2, ZMYND11, RAB6A, OSBP, ZNF134,
LUZP1, ZNF275, SSH1, FKBP14, NARS1, JKAMP, AADAT, PCYT1A, FHIP2A, NEMF, POLR3B, TMEM117, BTBD7, XXYLT1, ZFP69B, FERMT2, FCF1P2, SMURF1, MAP10, ROCK1, MAPK1, FBXO30, RNF6, YWHAG, PABIR1,
ARHGAP42, ELMOD2, SPARC, MBTPS2, MORC2, EPRS1, MSRB3, NDEL1, FAM120B, COG5, BICD2, CSGALNACT2, ENTPD5, SCYL2, PAK2, PGM3, YY2, AP1G1, SLC10A7, TMX3, GALNT2, C11orf24, SPRYD3, ZNF416, VPS37A,
WWP1, PDPK1, DDAH1, BACE1, DNAJC3, KLHL9, TMEM267, YAP1, TRAF6, YTHDF3, GNG12, WDR47, SLC37A3, NOMO1, C5orf24, MYO1B, NKAPL, SYNJ1, FAM120A, OCRL, MTPN, ABRAXAS2, CAMKK2, PRDM10, C8orf48,
ZNF146, RIT1, ZNF569, AFF4, MYOF, SPTLC1, PAFAH1B1, PIGM, SLAIN2, KLF6, ATRN, GOLIM4, CAMSAP2, ALG6, PJA1, KPNA3, SBDS, CCSER2, BICD1, AMMECR1, ZNF24, ARFGAP3, SPECC1L, STX2, ANO10,
GARS1, UBE3C, PTP4A1, ZNF30, NAP1L3, TASOR2, ERLEC1, MAPK6, SELENOI, LANCL3, PARVA, LEPROTL1, NCDN, E2F3, PYROXD1, ZNF827, ZNF582, DPY19L3, KDELR2, USP47, AL022067.1, ZSCAN21, VCAN, WDR44, RNF14,
MAP9, DIP2C, GPX8, WDR41, DEGS1, EXT1, POFUT1, VPS26B, ENDOD1, GPR107, SLC39A6, RELCH, IPPK, CALD1, RRBP1, POSTN, HIVEP1, TRAM1L1, RAB10, LEMD3, LRRFIP1P1, VCL, GOLT1B, FOXJ2, GNAQ,
ARFIP1, ZNF25, UBR3, SLC35B4, BBS7, EFR3A, SRPRB, RNF216, MINAR1, RAB3GAP2, HIPK1, SLC1A4, GPAT4, LRP12, UPRT, ARMCX2, SLC30A5, SETD7, ZBTB6, TOMM70, PDLIM5, MAML2, TOM1L2, SYNC, MACO1,
MAN1A2, CPEB2, CTNND1, RALGAPB, KIF1B, CDC73, AMOTL1, IPO13, SACS, ATP7B, UFL1, ARSB, ZNF507, KMT5B, RAB2A, ACTR2, SERPINH1, SH3GLB1, ATAD1, ATF7, RC3H2, MINDY2, SLC7A1, COPB2, ANKH,
AP4E1, AKAP11, ZNF34, ZNF57, ZDHHC21, FKTN, RAB18, ARMCX4, USP38, ARL8A, FAR1, SYPL1, NTN4, ZNF449, AC006449.1, AC006449.2, ACTN1, UGDH, ALKBH8, SRPRA, ZNF532, ZNF542P, SIDT2, CCDC186, CDC16,
TAGLN, ABHD13, MAGT1, HOMER1, ZFP37, CCDC126, KCTD10, PRRC1, ASNS, SGPL1, GCC1, PEX11B, ENOX2, TM9SF2, DICER1, SH3RF1, ACTR3, ATL1, GSK3B, DLGAP4, USP7, KLHDC10, RP11-686D22.7, DAGLA, ZNF565
